# NDUFB11

Organism: Homo sapiens
Source: miEAA, miRTarBase mature

microRNAs (49):
- hsa-miR-6756-5p
- hsa-miR-1225-3p
- hsa-miR-6732-5p
- hsa-miR-6842-5p
- hsa-miR-1909-3p
- hsa-miR-4651
- hsa-miR-5691
- hsa-miR-4725-3p
- hsa-miR-6801-5p
- hsa-miR-2110
- hsa-miR-6807-5p
- hsa-miR-6752-5p
- hsa-miR-4763-3p
- hsa-miR-4692
- hsa-miR-6893-5p
- hsa-miR-5197-5p
- hsa-miR-6722-3p
- hsa-miR-4271
- hsa-miR-526b-5p
- hsa-miR-4251
- hsa-miR-1253
- hsa-miR-7110-5p
- hsa-miR-5196-5p
- hsa-miR-1207-5p
- hsa-miR-6798-5p
- hsa-miR-4746-3p
- hsa-miR-4514
- hsa-miR-877-5p
- hsa-miR-3194-3p
- hsa-miR-26b-5p
- hsa-miR-4329
- hsa-miR-4736
- hsa-miR-4747-5p
- hsa-miR-7150
- hsa-miR-6770-5p
- hsa-miR-6805-3p
- hsa-miR-6808-5p
- hsa-miR-6780b-5p
- hsa-miR-92a-2-5p
- hsa-miR-4653-5p
- hsa-miR-6761-5p
- hsa-miR-3921
- hsa-miR-608
- hsa-miR-491-5p
- hsa-miR-5197-3p
- hsa-miR-1233-3p
- hsa-miR-6766-5p
- hsa-miR-940
- hsa-miR-3907
